Organism: Bos taurus
Source: Gene Ontology annotations
Aspect: molecular function
Evidence codes: IBA biological aspect of ancestor; IEA electronic annotation

Genes annotated directly (3):
- NRAP (nebulin related anchoring protein): enables, IEA
- MYPN (myopalladin): enables, IEA
- SYNPO2 (synaptopodin 2): enables, IEA

Genes annotated directly: enables, IBA (7):
PDLIM4, LDB3, PDLIM2, PKD2L1, PDLIM1, PDLIM3, PDLIM7

GO term: muscle alpha-actinin binding
Binding to muscle isoforms of actinin. Muscle alpha-actinin isoforms are found in skeletal and cardiac muscle and are localized to the Z-disc.
Identifier: GO:0051371
Parent terms: is a alpha-actinin binding
